Organism: Bos taurus
Source: Gene Ontology annotations
Aspect: biological process
Evidence codes: IEA electronic annotation

Genes annotated directly (1):
- TAPBPL (TAP binding protein like): involved in, IEA

GO term: negative regulation of antigen processing and presentation of peptide antigen via MHC class I
Any process that stops, prevents, or reduces the frequency, rate, or extent of antigen processing and presentation of peptide antigen via MHC class I.
Identifier: GO:0002590
Synonyms: down regulation of antigen processing and presentation of peptide antigen via MHC class I; down-regulation of antigen processing and presentation of peptide antigen via MHC class I; downregulation of antigen processing and presentation of peptide antigen via MHC class I; negative regulation of peptide antigen processing and presentation via MHC class I
Parent terms: is a negative regulation of antigen processing and presentation of peptide antigen; is a regulation of antigen processing and presentation of peptide antigen via MHC class I
Regulates: negatively regulates antigen processing and presentation of peptide antigen via MHC class I
